Gene set: Neisseria meningitidis
Species: Homo sapiens
Database: Enrichr library Rare Diseases AutoRIF ARCHS4 Predictions
Set type: genes associated with a disease
Resource: https://amp.pharm.mssm.edu/geneshot/

Genes (200):
A1CF, ABCB11, ABCB4, ABCD1, ABCG8, ACAA1, ACOX2, ACP2, ACSL1, ACSM5, ADH1A, ADH1C, ADH4, ADH6, AFM, AGT, AGXT, AKR1C4, ALB, ALDH4A1, AMBP, AMPD3, ANG, ANGPTL3, AOX1,
APCS, APOA5, APOC1, APOC2, APOC3, APOC4-APOC2, APOF, APOH, ARG1, ARHGEF10L, ASGR2, ASL, BAAT, BCL3, BHMT2, C1QA, C1QC, C2, C3, C3P1, C4A, C4B, C4BPA, C5, C6,
C8A, C8B, C9, CCR5, CD163, CD68, CEBPB, CFB, CFHR2, CFHR3, CFHR4, CFHR5, CFI, CPB2, CREG1, CTSB, CTSD, CTSZ, CYP27A1, CYP2C8, CYP2C9, CYP2D6, CYP2E1, CYP4A11, CYP8B1,
DHX58, DPYS, EHD1, EMILIN2, EPHX1, F11, F12, F13B, F2, F7, F9, FCGRT, FGA, FGB, FGG, FGL1, FLVCR2, FMO3, FTCD, FTL, G6PC1, GAA, GJB1, GLYCTK, GPR84,
GRINA, GRN, GYS2, HAO1, HAO2, HGD, HGFAC, HNMT, HP, HPD, HPN, HPR, HPX, HSD17B6, ICAM1, IL13RA1, INHBC, ITIH1, ITIH2, ITIH3, ITIH4, KNG1, LAMP1, LILRB2, LILRB4,
LRG1, MAN2B1, MAT1A, MBL2, MGAT1, MMP19, MST1, MTND4P20, NFKB2, NINJ1, NR1H4, NR1I2, NUCB1, OGFR, ORM1, ORM2, OSGIN1, OTC, PAH, PCK2, PFKFB3, PILRA, PLAUR, PLG, PLGLB2,
PON1, POR, PROC, PRODH2, PSAP, RAB20, RNF19B, RP4-608O15.3, RP5-966M1.6, SAA4, SDS, SEC16B, SELENOP, SERPINA1, SERPINA4, SERPINC1, SERPIND1, SERPINF2, SIGLEC1, SIRPA, SLC15A3, SLC22A1, SLC22A7, SLC25A47, SLC2A2,
SLC38A3, SLCO1B1, SLCO2B1, SPHK1, SQOR, SRC, TAT, TDO2, TF, TICAM1, TMBIM1, TNFAIP2, TNFRSF1B, TNIP1, TOM1, TYMP, UGT1A4, UGT2B10, UGT2B4, UGT2B7, UNC93B1, UROC1, VTN, XXBAC-BPG116M5.17, ZC3H12A
